Organism: Homo sapiens
Source: Enrichr library Rummagene signatures
Set type: gene sets mined from supplementary tables of open-access papers
Resource: https://rummagene.com/

Labelled down (43):
DHRS1, GMPPA, VPS33B, EIF2B3, CDC123, IMP3, HMBS, DYRK4, VASH1, PITPNC1, NIPSNAP1, RDX, WASHC3, RRBP1, REEP4, MKS1, PYGL, BCS1L, TGIF1, PFKFB1, RBKS, LARGE1, ALDH3B1, HERC6, AP1G2,
LCMT1, IFT46, TPD52L1, AAAS, AUTS2, ATIC, CCR7, RNF144A, CD79A, SKIC8, DDX28, LRRC20, ZNF839, MRPL46, APBA2, CHST12, HSPA12A, RUNX3

Set: PMC3712200-ECAM2013-584604.nxml--Down-pattern
Study: PMC3712200
